Pyridine derivative 18
Homo sapiens, DGIdb

Targets (7):
- RET (ret proto-oncogene): TTD
- KIT (KIT proto-oncogene, receptor tyrosine kinase): TTD
- PDGFRB (platelet derived growth factor receptor beta): TTD
- KDR (kinase insert domain receptor): TTD
- PDGFRA (platelet derived growth factor receptor alpha): TTD
- CSF1R (colony stimulating factor 1 receptor): TTD
- SRC (SRC proto-oncogene, non-receptor tyrosine kinase): TTD
